# regulation of the force of heart contraction

Organism: Canis lupus familiaris
Source: Gene Ontology annotations
Aspect: biological process
Evidence codes: IBA biological aspect of ancestor; IEA electronic annotation

Any process that modulates the extent of heart contraction, changing the force with which blood is propelled.

Genes annotated directly (2):
- GRK2 (G protein-coupled receptor kinase 2): involved in, IBA; IEA
- MYL3 (myosin light chain 3): involved in, IEA

Further genes annotated to more specific terms (6):
ATP2B4, NOS1, RYR2, MYL2, SLC9A1, SLC8A1

Identifier: GO:0002026
Synonyms: cardiac inotropy; heart inotropy
Parent terms: is a regulation of heart contraction; is a regulation of biological quality
Child terms with annotated genes: regulation of the force of heart contraction by chemical signal (1); regulation of the force of heart contraction by cardiac conduction (1); positive regulation of the force of heart contraction (5); negative regulation of the force of heart contraction (1)
